# pulmonary tuberculosis

Organism: Drosophila melanogaster
Source: Alliance of Genome Resources disease annotations
Evidence codes: IEA electronic annotation

A tuberculosis that is a contagious disease located in lungs. The infection has symptom fever, has symptom cough, has symptom difficulty in breathing, has symptom inflammatory infiltrations, has symptom formation of tubercles, has symptom caseation, has symptom pleural effusion, and has symptom fibrosis.

Associated genes (52):
- Hr96 (Hormone receptor-like in 96): implicated via orthology, IEA based on VDR (Hsa)
- Tl (Toll): implicated via orthology, IEA based on TLR1 (Hsa), TLR10 (Hsa), TLR2 (Hsa), TLR4 (Hsa), TLR6 (Hsa); IEA based on TLR2 (Hsa); IEA based on TLR4 (Hsa) | marker via orthology, IEA based on TLR1 (Hsa), TLR2 (Hsa), TLR4 (Hsa)
- Snmp2 (Sensory neuron membrane protein 2): implicated via orthology, IEA based on CD36 (Hsa)
- GstT4 (Glutathione S transferase T4): implicated via orthology, IEA based on GSTT1 (Hsa)
- Cyp12a4 (Cytochrome P450 12a4): implicated via orthology, IEA based on CYP27B1 (Hsa)
- Adgf-C (Adenosine deaminase-related growth factor C): marker via orthology, IEA based on ADA2 (Hsa)
- GstT2 (Glutathione S transferase T2): implicated via orthology, IEA based on GSTT1 (Hsa)
- Adgf-E (Adenosine deaminase-related growth factor E): marker via orthology, IEA based on ADA2 (Hsa)
- Adgf-B (Adenosine deaminase-related growth factor B): marker via orthology, IEA based on ADA2 (Hsa)
- Cyp12e1 (Cytochrome P450 12e1): implicated via orthology, IEA based on CYP27B1 (Hsa)
- Cht7 (Chitinase 7): marker via orthology, IEA based on CHIT1 (Hsa)
- lectin-24Db (lectin-24Db): implicated via orthology, IEA based on CLEC4M (Hsa)
- Mdr65 (Multi drug resistance 65): implicated via orthology, IEA based on ABCB1 (Hsa)
- lectin-24A (lectin-24A): implicated via orthology, IEA based on CD209 (Hsa)
- Cyp12b2 (Cytochrome P450 12b2): implicated via orthology, IEA based on CYP27B1 (Hsa)
- Jra (Jun-related antigen): implicated via orthology, IEA based on JUN (Hsa)
- Toll-4 (Toll-4): implicated via orthology, IEA based on TLR10 (Hsa)
- Snmp1 (Sensory neuron membrane protein 1): implicated via orthology, IEA based on CD36 (Hsa)
- Cyp301a1 (Cytochrome P450 301a1): implicated via orthology, IEA based on CYP27B1 (Hsa)
- Cht11 (Chitinase 11): marker via orthology, IEA based on CHIT1 (Hsa)
- CG10226 (uncharacterized protein): implicated via orthology, IEA based on ABCB1 (Hsa)
- Mvl (Malvolio): implicated via orthology, IEA based on SLC11A1 (Hsa)
- Egfr (Epidermal growth factor receptor): implicated via orthology, IEA based on EGFR (Hsa)
- tfc (triforce): implicated via orthology, IEA based on CD209 (Hsa)
- Cyp12d1-p (Cytochrome P450 12d1 proximal): implicated via orthology, IEA based on CYP27B1 (Hsa)
- Toll-9 (Toll-9): implicated via orthology, IEA based on TLR2 (Hsa); IEA based on TLR1 (Hsa), TLR10 (Hsa), TLR2 (Hsa), TLR6 (Hsa) | marker via orthology, IEA based on TLR1 (Hsa), TLR2 (Hsa)
- Cyp12a5 (Cytochrome P450 12a5): implicated via orthology, IEA based on CYP27B1 (Hsa)
- Mdr49 (Multi drug resistance 49): implicated via orthology, IEA based on ABCB1 (Hsa)
- CG14866 (uncharacterized protein): implicated via orthology, IEA based on CD209 (Hsa)
- pll (pelle): implicated via orthology, IEA based on IRAK1 (Hsa)
- Cyp49a1 (Cytochrome P450 49a1): implicated via orthology, IEA based on CYP27B1 (Hsa)
- FoxP (Forkhead box P): implicated via orthology, IEA based on FOXP3 (Hsa)
- Cht10 (Chitinase 10): marker via orthology, IEA based on CHIT1 (Hsa)
- Adgf-A2 (Adenosine deaminase-related growth factor A2): marker via orthology, IEA based on ADA2 (Hsa)
- CG15528 (uncharacterized protein): implicated via orthology, IEA based on DUSP14 (Hsa)
- GstT1 (Glutathione S transferase T1): implicated via orthology, IEA based on GSTT1 (Hsa)
- Cht8 (Chitinase 8): marker via orthology, IEA based on CHIT1 (Hsa)
- Adgf-A (Adenosine deaminase-related growth factor A): marker via orthology, IEA based on ADA2 (Hsa)
- Tehao (tehao): implicated via orthology, IEA based on TLR2 (Hsa); IEA based on TLR4 (Hsa); IEA based on TLR1 (Hsa), TLR10 (Hsa), TLR2 (Hsa), TLR4 (Hsa), TLR6 (Hsa) | marker via orthology, IEA based on TLR1 (Hsa), TLR2 (Hsa), TLR4 (Hsa)
- Akt (Akt kinase): implicated via orthology, IEA based on AKT1 (Hsa)
- cact (cactus): marker via orthology, IEA based on NFKBIA (Hsa)
- CG10587 (uncharacterized protein): marker via orthology, IEA based on GZMA (Hsa)
- Cyp12d1-d (Cytochrome P450 12d1 distal): implicated via orthology, IEA based on CYP27B1 (Hsa)
- Nos (Nitric oxide synthase): implicated via orthology, IEA based on NOS2 (Hsa)
- GstT3 (Glutathione S transferase T3): implicated via orthology, IEA based on GSTT1 (Hsa)
- Cyp12c1 (Cytochrome P450 12c1): implicated via orthology, IEA based on CYP27B1 (Hsa)
- Adgf-D (Adenosine deaminase-related growth factor D): marker via orthology, IEA based on ADA2 (Hsa)
- AGBE (1,4-Alpha-Glucan Branching Enzyme): implicated via orthology, IEA based on GBE1 (Hsa)
- lectin-46Cb (lectin-46Cb): implicated via orthology, IEA based on CD209 (Hsa)
- conv (convoluted): implicated via orthology, IEA based on TLR8 (Hsa)
- Atf3 (Activating transcription factor 3): marker via orthology, IEA based on ATF3 (Hsa)
- Mdr50 (Multi drug resistance 50): implicated via orthology, IEA based on ABCB1 (Hsa)

Identifier: DOID:2957
Synonyms: Pulmonary Consumption; pulmonary consumptions; Pulmonary Phthises; Pulmonary Phthisis; pulmonary tuberculoses
Parent terms: is a tuberculosis; is a lung disease; is a Respiratory Tract Infections
